AP3D1
Homo sapiens, Harmonizome dataset Pathway Commons Protein-Protein Interactions

adaptor-related protein complex 3, delta 1 subunit. The protein encoded by this gene is a subunit of the AP3 adaptor-like complex, which is not clathrin-associated, but is associated with the golgi region, as well as more peripheral structures. The AP-3 complex facilitates the budding of vesicles from the golgi membrane, and may be directly involved in trafficking to lysosomes. This subunit is implicated in intracellular biogenesis and trafficking of pigment granules, and possibly platelet dense granules and neurotransmitter vesicles. Alternatively spliced transcript variants encoding different isoforms have been found for this gene. [provided by RefSeq, Sep 2011] (NCBI Entrez Gene Database, 8943)

Link: http://www.ncbi.nlm.nih.gov/gene/8943
Set type: interacting protein
Association: protein-protein associations from low-throughput or high-throughput protein-protein interaction data
Measurement: association by data aggregation

Genes (1199):
AARS1, ABAT, ABCF1, ABI1, ABO, ABR, ACAA1, ACAD9, ACAP2, ACIN1, ACLY, ACO2, ACOT11, ACSF2, ACTA1, ACTB, ACTBL2, ACTC1, ACTG1, ACTG2, ACTN1, ACTN4, ADAM10, ADRM1, AGAP1,
AGK, AHNAK, AIDA, AKT1S1, ALDOA, ALDOC, ALYREF, ANAPC7, ANKFY1, ANKRD11, ANP32A, ANP32B, ANXA1, ANXA11, ANXA2, ANXA3, ANXA4, ANXA5, ANXA6, ANXA7, ANXA9, AP1G1, AP1M2, AP1S1, AP2A1,
AP2A2, AP2B1, AP2M1, AP3B1, AP3M1, AP3S1, AP3S2, APEX1, APLP1, APPL2, ARAF, ARAP1, ARAP3, ARCN1, ARF1, ARF4, ARF5, ARF6, ARFGEF1, ARFGEF2, ARFRP1, ARHGAP1, ARHGAP17, ARHGAP18, ARHGAP21,
ARHGAP35, ARHGAP8, ARHGDIB, ARHGEF1, ARHGEF10L, ARHGEF2, ARHGEF26, ARHGEF6, ARHGEF7, ARL1, ARL15, ARL2, ARL5A, ARL6IP1, ARL8A, ARL8B, ARPC4, ARPC5L, ARR3, ARRB1, ARRB2, ASAH1, ASNS, ASPSCR1, ATAD3A,
ATG3, ATG5, ATG7, ATIC, ATM, ATP2A2, ATP5F1A, ATP5F1B, ATP6V0C, ATP6V0D1, ATP6V1A, ATP6V1B2, ATP6V1C1, ATP6V1C2, ATP6V1D, ATP6V1E1, ATP6V1G1, ATP6V1H, ATR, AXIN1, BAIAP2, BAZ1A, BAZ1B, BCAP29, BCAP31,
BCCIP, BCLAF1, BET1, BIN1, BLOC1S1, BLOC1S2, BLOC1S4, BLOC1S5, BLOC1S6, BNIP1, BOLA2, BZW1, C11ORF48, C1orf35, C1QBP, CAB39, CACYBP, CAD, CADM1, CADPS2, CALD1, CALM1, CALR, CAMK2D, CAND1,
CANX, CAPN1, CAPZA1, CAPZA2, CASK, CASP10, CCDC50, CCN2, CCND1, CCT6A, CCT7, CD44, CD46, CD81, CD9, CDC23, CDC42, CDC42BPB, CDC42BPG, CDC42SE2, CDC5L, CDC73, CDIPT, CDK1, CDK11A,
CDK11B, CDK13, CDK2, CDK3, CDK4, CDK5, CDK7, CENPV, CFL1, CHD3, CHD4, CHEK1, CHMP1A, CHMP1B, CHMP2A, CHMP4B, CHMP5, CHMP6, CHP1, CHUK, CIB1, CISD2, CKAP4, CKAP5, CLASP2,
CLCN7, CLDN3, CLIC1, CLN5, CLNS1A, CLPB, CLTA, CLTB, CLTC, CLTCL1, CNDP2, CNGA3, CNN2, CNPY3, COG3, COG4, COG5, COMMD3, COMMD5, COPA, COPB1, COPB2, COPE, COPG1, COPRS,
COPZ1, CPA1, CPLX1, CPNE1, CPNE3, CS, CSE1L, CSK, CSN2, CSNK1A1, CSNK1A1L, CSNK1D, CSNK2A1, CSNK2A2, CSNK2B, CTNNA1, CTNNB1, CTNND1, CTPS1, CTSA, CTSD, CTTN, CUL3, CUX1, CWC22,
CWC27, CYFIP1, DAGLB, DBN1, DCAF1, DCD, DCPH1, DCTN2, DCTN3, DDB1, DDX1, DDX3X, DGKE, DGKG, DGKK, DGKQ, DGKZ, DHRS2, DHX15, DHX29, DHX9, DIAPH1, DIDO1, DKC1, DNM1,
DNM1L, DNM2, DNMBP, DOCK1, DOCK5, DOCK6, DOP1B, DPY30, DSP, DST, DTD1, DTNBP1, DUSP3, DYNC1H1, DYNC1I2, DYNC1LI1, DYNC1LI2, DYNLL1, DYNLRB1, ECPAS, ECSIT, EEF1A1, EEF1A2, EEF1G, EEF2,
EFTUD2, EGFR, EHD1, EHD4, EIF2AK4, EIF2B1, EIF2B2, EIF2B3, EIF2B4, EIF2B5, EIF2D, EIF4A1, EIF4B, EIF4G3, ELMO3, EML4, ENO1, ENY2, EPB41L1, EPB41L2, EPB41L3, EPB41L5, EPHA2, EPHB2, EPS8,
EPS8L2, EPS8L3, ERBB3, ERBIN, ERGIC1, ERGIC2, ERGIC3, ERH, ERLIN1, ERLIN2, ESYT1, ETFA, EXOC1, EXOC2, EXOC3, EXOC4, EXOC5, EXOC6, EXOC7, EXOC8, EXPH5, EZR, F2R, FASN, FBL,
FCSK, FEN1, FERMT1, FERMT2, FGD3, FGD4, FIG4, FIS1, FKBP1A, FLII, FLNA, FLNB, FLNC, FLOT1, FNBP1L, FNTA, FRMPD3, G3BP1, G3BP2, G6PD, GAA, GADD45GIP1, GALC, GANAB, GAPDH,
GAPVD1, GARS1, GBA1, GBF1, GDI2, GET4, GID8, GIGYF2, GLYR1, GM2A, GNA11, GNAI1, GNAI2, GNAI3, GNAQ, GNAS, GNB1, GOLGA7, GOLIM4, GOLPH3, GOLPH3L, GOLT1B, GOPC, GOSR1, GOSR2,
GOT1, GPA33, GPATCH8, GPI, GPRC5A, GRB2, GRIPAP1, GRK5, GRTP1, GSK3B, GSN, GTF3C4, GTPBP1, H1-1, H1-10, H1-2, H2AC21, H2BC17, H3-3A, H4C6, HADHA, HADHB, HAUS1, HAUS3, HAX1,
HCFC1, HDAC2, HDHD5, HEBP2, HGS, HIP1, HIP1R, HLA-A, HLA-B, HLA-C, HNRNPA0, HNRNPA1, HNRNPA2B1, HNRNPA3, HNRNPC, HNRNPD, HNRNPF, HNRNPH1, HNRNPH2, HNRNPK, HNRNPM, HNRNPR, HNRNPU, HOOK1, HOOK2,
HSP90AA1, HSP90AB1, HSP90B1, HSPA12A, HSPA1B, HSPA1L, HSPA5, HSPA8, HSPA9, HSPB1, HSPD1, HSPE1, HSPH1, HTATSF1, HTT, HUWE1, HYOU1, IDH1, IDH2, IFIT5, IFRD1, IGF2BP1, IGF2BP2, ILF3, ILK,
ILKAP, INPP4B, IPCEF1, IPO5, IPO7, IQGAP1, IQGAP2, IQGAP3, IRF9, IST1, ITGA2, ITGA3, ITGA6, ITGB1, ITGB4, ITPK1, JAK1, JUP, KANK1, KCNAB1, KHDRBS1, KIF11, KIF1A, KIF20B, KIF26A,
KIF2A, KIF4A, KIF5B, KIFC1, KLC1, KLC2, KLC4, KNTC1, KPNB1, KRT10, KRT18, KRT19, KRT77, KRT8, KYNU, LAMP1, LAMP2, LAMTOR3, LANCL1, LASP1, LBR, LDHA, LDHB, LEMD3, LEO1,
LGALS4, LGMN, LGR5, LIMA1, LIN7C, LMO7, LRBA, LRCH4, LRP10, LRP1B, LRP4, LRRC57, LRRFIP1, LSG1, LYAR, LYN, MAD2L1, MAGED2, MAP1B, MAP1S, MAP2K2, MAP2K3, MAP2K4, MAP4, MAPK1,
MAPK13, MAPK14, MAPK3, MAPK7, MAPK8, MAPK8IP3, MAPKAPK2, MAPKAPK3, MAPRE1, MARCKSL1, MARK2, MCM2, MCM3, MCM5, MDH2, MED14, MLLT3, MOB1A, MOB1B, MOGS, MON2, MOSPD2, MPRIP, MSN, MTHFD1,
MTOR, MVB12A, MVP, MX1, MYC, MYH1, MYH10, MYH14, MYH9, MYL12A, MYL12B, MYL6, MYL6B, MYO1C, MYO1D, MYO6, MYO7B, MYOF, NAA10, NAA15, NAAA, NACA, NAF1, NAGLU, NAP1L1,
NAPA, NAPG, NCAPG, NCSTN, NEDD1, NEK6, NEK9, NEU1, NF1, NF2, NHERF1, NIBAN2, NIF3L1, NKIRAS2, NKTR, NME1, NME2, NOLC1, NONO, NOP10, NOP56, NPEPPS, NPM1, NRAS, NRBP1,
NSDHL, NSF, NSMCE3, NUCLEOLIN, NUDC, NUMA1, NUP50, OPA1, OSBP, OSBPL10, OSBPL11, OSBPL3, OSBPL8, OTUB1, OXSR1, P4HB, PABPC1, PABPC3, PABPC4, PACS1, PACSIN2, PCBP1, PCK2, PCNA, PCTP,
PCYOX1, PDCD10, PDCD4, PDCD6, PDCD6IP, PDIA3, PDIA4, PDS5A, PDS5B, PDZD8, PFKFB3, PFKL, PFKP, PFN1, PGAM5, PGK1, PGM2, PHB1, PHB2, PHGDH, PHLDA2, PHLDA3, PICK1, PIK3C2B, PIK3R1,
PIK3R4, PIN1, PIP4K2A, PIP4K2B, PIP4K2C, PITPNA, PITPNB, PITPNM1, PKLR, PKM, PKN2, PLA2G12A, PLA2G4A, PLA2G4B, PLAA, PLCB3, PLEC, PLEK2, PLEKHA1, PLEKHA2, PLEKHA5, PLEKHA7, PLEKHF2, PLEKHG3, PLEKHH1,
PLIN3, PLS1, PLXNB2, PMF1, PNN, POLR1A, POLR1B, POLR1C, POLR1E, POLR1F, POLR1G, POTEKP, PPL, PPM1A, PPM1B, PPP1CA, PPP1CB, PPP1R12A, PPP1R7, PPP1R9B, PPP2CA, PPP2R1A, PPP2R1B, PPP2R2A, PPP2R2D,
PPP4R3A, PPP5C, PPT1, PRAF2, PRDX1, PRDX2, PRDX3, PRDX6, PRKAA1, PRKAB1, PRKAG1, PRKAR2A, PRKCD, PRKDC, PRMT1, PRMT5, PRP4K, PRPF8, PRRC1, PRXL2A, PSAP, PSEN1, PSMA5, PSMA7, PSMB2,
PSMC1, PSMC6, PSMD2, PSMD6, PTBP1, PTCH2, PTGFRN, PTK2, PTK2B, PTP4A1, PTPN1, PTPN6, PTPN9, PUS1, PYGB, RAB10, RAB11A, RAB11B, RAB11FIP5, RAB13, RAB14, RAB15, RAB17, RAB18, RAB19,
RAB1A, RAB1B, RAB20, RAB21, RAB23, RAB25, RAB2A, RAB33B, RAB35, RAB3GAP1, RAB3GAP2, RAB43, RAB5A, RAB5B, RAB5C, RAB6A, RAB7A, RAB8A, RAB9A, RABAC1, RABEP1, RABL2A, RABL3, RABL6, RAC1,
RAC2, RACGAP1, RACK1, RALA, RALB, RAN, RANBP1, RANBP17, RANBP9, RANGAP1, RAP1A, RAP1GDS1, RAP2B, RAP2C, RAPGEF4, RASL11A, RB1, RBFA, RBM10, RBX1, RCC2, RDX, REPS1, RGS3, RHEB,
RHOA, RHOC, RHOF, RHOG, RHOT1, RHOT2, RIC8A, RIF1, RIGI, RIMS1, RIN1, RINT1, RMND1, RNPS1, ROCK1, RPL12, RPL14, RPL15, RPL18, RPL21, RPL22, RPL28, RPL3, RPL31, RPL6,
RPL7, RPL7A, RPLP0, RPLP1, RPLP2, RPN2, RPRD1B, RPS10, RPS11, RPS13, RPS14, RPS15, RPS16, RPS17, RPS19, RPS2, RPS24, RPS25, RPS3, RPS3A, RPS6, RPS6KA1, RPS6KA3, RPS6KA4, RPS6KA5,
RPS7, RPS8, RRAS, RRAS2, RSF1, RSU1, RTCB, RTN3, RUFY1, RUVBL1, SACM1L, SAG, SAMHD1, SAP18, SAR1A, SARNP, SARS1, SART3, SCAMP1, SCAMP2, SCAMP3, SCAMP4, SCARB2, SCFD1, SCFD2,
SCML1, SCOC, SCP2, SCYL1, SCYL2, SDC3, SDF4, SDHA, SEC22B, SEC23A, SEC31A, SEC61A1, SEC61B, SEC61G, SEL1L, SELENBP1, SEPTIN10, SEPTIN11, SEPTIN14, SEPTIN2, SEPTIN7, SEPTIN8, SEPTIN9, SERBP1, SET,
SETD1A, SETD3, SF3B1, SF3B2, SF3B3, SFPQ, SFT2D2, SFT2D3, SGK3, SH2D3A, SH3BP1, SH3GL2, SH3GLB1, SH3GLB2, SHB, SHD, SHMT2, SIGMAR1, SIN3A, SKP1, SLC25A33, SLC30A3, SLC30A9, SLC3A2, SLK,
SMAD2, SMAD4, SMC1A, SMC2, SMC3, SMC4, SNAP23, SNAP29, SNAPIN, SNF8, SNPH, SNRPB, SNRPD1, SNRPD2, SNTB2, SNX1, SNX12, SNX13, SNX14, SNX15, SNX17, SNX2, SNX27, SNX3, SNX4,
SNX5, SNX6, SNX7, SNX8, SNX9, SPC25, SPECC1L, SPIN1, SPIN3, SPINDOC, SPTAN1, SPTBN1, SRP14, SRP54, SRP68, SRP72, SRRM1, SRRM2, SSBP1, SSRP1, STAG1, STAM, STAMBPL1, STARD10, STARD5,
STARD7, STAT1, STAT3, STAT5A, STAT5B, STAT6, STAU1, STEAP3, STIP1, STK38, STK39, STOML2, STX12, STX16, STX17, STX18, STX3, STX4, STX5, STX7, STXBP2, STXBP3, SUMO2, SWAP70, SYK,
SYNCRIP, SYNE1, SYNE2, SYNJ2BP, TAB1, TAF2, TAGLN2, TAOK1, TAOK3, TAP1, TAP2, TBC1D1, TBC1D10B, TBC1D15, TBC1D17, TBC1D4, TBC1D9B, TCOF1, TEC, TELO2, TFRC, TGFBRAP1, THRAP3, TIMM44, TJP1,
TJP2, TKFC, TKT, TLN1, TLN2, TM9SF1, TMED1, TMED10, TMOD3, TMPO, TMX1, TNFAIP8, TNK1, TNPO1, TNPO2, TOM1, TP53BP2, TPD52, TPI1, TPM1, TPM3, TPM4, TPX2, TRAP1, TRAPPC3,
TRAPPC4, TRAPPC5, TRIM24, TRIM25, TRIM28, TRPV4, TRRAP, TSC1, TSG101, TTC19, TTI1, TUBA1A, TUBA1B, TUBA1C, TUBA3C, TUBA4A, TUBA8, TUBB, TUBB1, TUBB2A, TUBB3, TUBB4A, TUBB4B, TUBGCP2, TXLNA,
TXLNG, TXN, UBA52, UBB, UBC, UBE2L3, UBE2O, UBQLN1, UBQLN2, UBR5, UBXN1, UCHL3, UGDH, UHRF1, ULK3, UNC93B1, URGCP, USE1, USH1C, USO1, USP8, USP9X, VAC14, VAMP3, VAMP7,
VAMP8, VANGL1, VAPA, VAPB, VASP, VAV2, VCL, VCP, VIM, VIPAS39, VPS11, VPS16, VPS18, VPS25, VPS26A, VPS28, VPS29, VPS33A, VPS33B, VPS35, VPS36, VPS37B, VPS39, VPS41, VPS45,
VPS4A, VPS4B, VPS51, VPS52, VRK1, VSNL1, VTA1, VTI1A, WASF2, WASH2P, WASHC2A, WASHC2C, WASHC3, WASHC4, WASHC5, WASL, WDFY1, WDFY3, WDR1, WDR26, WDR77, WLS, WNK1, XPO1, XPO4,
XPO5, XPO7, XPOT, XRCC5, XRCC6, YBX1, YBX3, YES1, YIF1A, YKT6, YWHAB, YWHAE, YWHAG, YWHAH, YWHAQ, YWHAZ, ZC3H18, ZFPL1, ZFYVE1, ZNFX1, ZRANB2, ZW10, ZWILCH, ZWINT
